ZFP28 (ZFP28 zinc finger protein)
Homo sapiens, ChEA3 tissue library, retina

Content: genes co-expressed with the factor in samples of this tissue

Co-expressed genes (300):
RAB9B, NUDT10, RP11-722G7.1, ZNF677, ZNF17, ZNF229, UNC79, ST8SIA2, ZC4H2, AC074141.3, TBX21, CTD-2561J22.3, SRCIN1, SOCS7, DAB1, KCNH8, ZNF548, PTGR3, RNF152, ZFP82, OR7E47P, ZNF75D, OR2L13, INTS6L, GPR139,
ZNF418, ZNF256, PAK3, ZNF74, C4orf50, CTC-459F4.6, PEG3, GSTM5, ZNF610, SATL1, NPIPA5, ZNF681, TCP11X1, MYOM2, EPHB1, NTM, ZNF439, OPN4, BCLAF3, SLC7A9, MTCO2P27, CBLN2, ZBTB7C, NCOR1P1, HS3ST2,
VN1R87P, CTD-2583A14.1, GPRASP3, RP11-167N4.5, TRIM26BP, XKR7, ZNRF1, SYT5, CACNA1I, DMC1, CTD-2542C24.14, ZNF441, TTBK1, GALNTL6, GPR156, FAM217B, FOLH1, ZXDA, CDHR2, AGAP12P, UST, SGSM1, RBFOX1, GCNA, RP11-817O13.1,
ZNF415, TUBGCP5, ZNF177, ZNF223, PARP11, RP11-566K19.5, ZNF501, SLC37A1, TEKT3, KNCN, FAM27D1, RPS6KA6, RP11-211N8.6, XAGE2, CCR6, MRGPRX1, ZNF830, WDR88, AL121578.7, PTPN20CP, RP3-388N15.2, VN2R17P, TCAM1P, RP11-419C5.2, AC004019.10,
RP11-345E19.2, TRPV5, PCNPP2, RP5-884M20.4, AC009060.2, RP1-92C4.1, ZNF709, ASGR2, IQCH, LRRC74BNL, MTND4P26, DNAJA1P6, OR5AK4P, OR2L3, RP11-572C15.3, LY6G6C, RP11-114H24.2, GJA10, GAL3ST1, S100Z, PIGA, TREM2, CH17-184J24.1, OR1H1P, OTOG,
RNGTTP1, SSX4, SSX4B, HTR1E, CTD-2049O17.1, TRPC6P1, SYF2P1, CYP2C18, GRID2, RP11-1081M5.3, SMIM21, RP11-386M24.1, RP11-1113L8.2, PCMTD1P1, CASKP1, ZNF761, AKR1C6P, C19orf84, CTD-2561J22.1, HMGN2P34, SOFU1, MTND4LP22, CBY2, ZNF440, AKAP17BP,
TSKS, CCDC40, RP11-397G17.1, IGLC7, ZNF157, SPACA5, RTL9, OTUD7A, NPIPB6, DACH2, KRTAP5-3, CLEC6A, HMGB3P17, RASAL3, MINAR2, SOST, TRIM64, GPR174, KLK1, ZNF566, BNIP3P41, ANO3, MMP20, RP11-347H15.5, HDGFL1,
SDR42E2, CEACAM21, RP11-613F22.7, MTND3P5, GGT4P, RP11-322L17.1, RP11-132E11.3, CMB9-14B22.1, OR10H5, KRT25, RP13-210D15.8, SOHLH1, APOC4-APOC2, RP11-32B5.2, DNM1P50, SDAD1P4, RP11-46I8.1, TAAR2, VN1R4, OR8U1, TPSD1, RP11-393B14.2, RP11-472E5.3, MTND3P17, RP11-471G13.2,
OR4A41P, ERVW-2, DUX4L45, OGG1, DPH3P2, RP11-152F13.10, LARP7P4, MAGEB18, HSPE1P14, MTND1P18, MTCO3P22, PRAMEF20, AC016561.1, IGLL4P, Z95114.7, B3GNT2P1, AP000361.2, RP11-266I3.7, SIGLEC18P, FKBP4P2, FRG2IP, RP11-483E23.9, CTD-2319I12.9, MRPS15P1, VN1R7P,
ADAM6, OR10D3, GS1-600G8.4, AP000351.13, DPRXP6, MTND4P31, TRBV9, RP11-1036E20.7, RP11-490D19.8, CTC-457E21.5, CD1B, IGHV3-63, SNRPGP6, SLC20A1P1, GAPDHP53, OR4X1, RP11-395A23.1, POLR3GP2, OR11H2, CSTP2, OR5F2P, GPM6BP3, USP24P1, MTCYBP8, CTD-2282P23.1,
MTND1P33, IGKJ3, RP11-758I14.2, RP11-95P2.4, RP11-557C9.3, TRAV15, CYP2A7P1, DEFB112, RP11-405F3.2, RP5-964H19.4, RP11-178C3.7, CTD-2117L12.3, OR5D14, IGLV10-67, ELK1P1, RP11-108B14.4, SS18L2P2, MYO5BP1, OR4R2P, HAUS4P1, ADAM20P3, OR51A2, OR2Q1P, RPSAP62, RP11-132M7.2,
RP11-486M3.2, IGKV1-6, SRRM1P2, OR10H1, VN1R66P, LINC03052, RPS27P5, OR4K5, FKBP4P8, RAB9BP1, ALG1L8P, BAK1P1, GAPDHP27, IGHD3-16, OR7E5P, RP11-568J23.7, FABP12P1, RP11-192C21.3, RP11-88E18.1, RP11-750I4.2, HMGB3P5, RP11-435I3.1, GABRA2, CTBP2P4, RPEP2
